collecting duct development
Homo sapiens, Harmonizome dataset GO Biological Process Annotations 2023

The process whose specific outcome is the progression of a collecting duct over time, from its formation to the mature structure. The collecting duct responds to vasopressin and aldosterone to regulate water, electrolyte and acid-base balance. It is the final common path through which urine flows before entering the ureter and then emptying into the bladder. (Gene Ontology, GO_0072044)

Link: http://amigo.geneontology.org/amigo/term/GO_0072044
Set type: biological process
Association: gene-biological process associations from curated gene annotations
Measurement: association by literature curation

Genes (8):
BMP4, DACT2, PAX2, PKD1, PTCH1, SHH, TFAP2B, WNT7B
